Organism: Homo sapiens
Source: Harmonizome dataset GO Biological Process Annotations 2023
Set type: biological process
Association: gene-biological process associations from curated gene annotations
Measurement: association by literature curation

Genes (10):
ADCY8, CBLN1, MAPT, FMR1, AGER, KCNB1, NOL3, GRID2, LILRB2, SHANK3

Gene list: regulation of long-term synaptic depression
Any process that modulates the frequency, rate or extent of long term synaptic depression. (Gene Ontology, GO_1900452)
Link: http://amigo.geneontology.org/amigo/term/GO_1900452
